Set: NCI-H1882
Species: Homo sapiens
Database: Harmonizome dataset Klijn et al., Nat. Biotechnol., 2015 Cell Line Gene Expression Profiles
Description: disease: carcinoma; small cell lung cancer (lung primary) (Cell Line Ontology, CLO_0008028)
Set type: cell line
Association: gene-cell line associations by differential expression of gene across cell lines
Measurement: gene expression by RNA-seq

High expression (1642):
POGZ PYGO2 ZNF510 TTC21B CLK2 ONECUT2 KPNA5 ASH1L GATAD2B PJVK VPS45 HCN3 KHDC4 PRRC2C PTAR1 IGSF9 SMAD9 ARGLU1 HDAC2 POGK TMTC4 MIR555 SNORD103B TRAF3IP2-AS1 TSPYL4
ZNF232 MPZL1 FAM120B BRD3 ADAR ZNF236 DOP1A KLHL20 PRPF3 TPGS2 SIX4 BRWD3 TOPORS CHTOP PDIA3P1 ARL6IP1 CCT3 LOC729603 LATS1 CATSPERE WDR27 HDGF BCLAF1 CPT1B RBM6
ZC3H12B YY1AP1 PNISR ILF2 KIFAP3 VPS13A USP21 MTCL3 ZNF81 MEX3A FGD3 SCNN1A WTAP UBAP2L DLL4 TBX19 ZMYM2 RBM8A CNTLN ZFP90 LOC100506124 PHF10 POU2F1 SCAF8 TRMT11
HSF2 REV3L SUCO DLX2 KLHL9 INTS3 ZNF646 LYSMD1 ZNF764 VLDLR SNHG28 DENND4B GON4L ANKRD6 SCAI IQGAP3 TBC1D10B CHD1L LOC731605 ASH1L-AS1 ARID1B KIF27 AHI1 RLIM SRCAP
VPS72 ZNF620 FYN CDKN1B SOCS4 STARD9 SLC25A44 NUAK1 FLJ22184 PHF2 CPSF6 PRCC TDRKH FIRRM CIART NUF2 PLEKHO1 ZNF83 DLX1 ZBTB5 RBMX MSTO2P MIAT GAD1 PDE4DIP
NBPF15 ZNF300 SHISAL2B ARHGEF7 TBC1D32 GKAP1 BRD3OS ZNF184 SV2A RPRD2 MYO1H ZBTB33 COL4A3 ZNF436 C9orf40 NUDT17 ARHGEF11 KATNA1 PRUNE1 PRKAB2 UBQLN2 ZNF224 HDAC6 LOC100507670 MED23
SMG5 ZNF417 ADSS2 LIG4 POLE HNRNPR FLAD1 ZNF397 ZUP1 ALX3 PRP4K ECHDC2 BTAF1 ZNF687 CYTH2 LOC100379224 AK9 HAUS5 INPP5E BAZ2B DNAJA1 UTRN CRTC2 RFX3 NIPBL
METTL25B MAZ ZNF227 ZNF226 RSRC2 AVIL ARHGEF26 SF3B3 B3GNT5 PIAS3 SETDB1 USP6 SEMA6C TULP4 PIP5K1A SNAPC3 REPS1 KCNH3 NR2C2 CHKB-CPT1B INPPL1 LRTM3 HAUS6 IFT74 LOC646719
PUM1 TSACC ZBED8 TIPRL RNF146 LINC01089 FBXO5 UBE2Q1 ZC3H4 GORAB R3HDM2 GABPB2 SUPT20H SNORA29 MRPL9 DYNC2I2 WDR5 METTL13 TIGD1 TROAP NOS1AP ZNF112 ZFP14 RC3H1 SDHAP3
USF1 CASP8AP2 SYNE2 ZNF594 AGPAT4 COL4A4 ZNF611 TRIM46 PSIP1 NONO ZNF439 AMH OTUD3 KHDRBS1 ENSA KDM5A SHPRH ANKRD36BP1 FAM184A PIGC OTX1 GOPC TCF12 PMF1 PHKG2
LOC729088 PI4KB RADX GTF3C5 LOC644961 TSC1 RPRD1A SNORD119 SFT2D2 PACS2 TADA1 POLA1 ACAT2 SMC2 C9orf72 WDTC1 ATP6V1G2-DDX39B SNORD103A DDX39B PPIL4 L3MBTL3 ZNF782 ZNF10 EHMT1 DDX11
ATF7IP ZNF436-AS1 ATRX GNRH2 RBM10 LRRC45 SCYL3 SETD1A RIT1 LUC7L3 KAT6A SLC36A4 SMARCC2 TARDBP RRAGA DYNLT2 PRRC2B SIX1 MARCHF1 PIK3R3 GPR161 PRELID3A DUSP8 PGAP1 MBNL3
EXOSC10 IL12RB2 GRIN2C RNF38 FAN1 NINL ZNF483 FAM120C ZNF484 MARCKS TOP3B CELSR3 ZFP1 HNRNPUL1 UHRF2 SRRM2-AS1 DEDD WEE2-AS1 ENO2 ZNF75D DROSHA FARP1 BOLA1 SNORD110 CLUHP3
SPATA17 ULK1 ZNF320 ARHGAP33 HSPA6 ASTN2 ING1 GPR137C MSTO1 RAB3IP CAVIN4 SPEN-AS1 POLR3C FBXO21 ATAT1 SLC15A4 ENTREP3 DCAF5 SAXO6 DMWD ZNF836 ZBTB37 SLC25A27 CAND1 SNX27
ANP32E GRIN3A C1orf226 LOC100128361 GDI1 ZNF225 NEURL4 ZNF461 TMEM181 UPF3B CDK20 MYCL SNHG10 TCP1 CFAP44 ZNF180 CEP43 ZNF292 CAMSAP1 LINC00667 DENND11 NBEA NBPF12 JADE3 BTBD9
SECISBP2 AUTS2 C6orf120 SETD6 DHX40 BRCA2 DYNLT1 KLRA1P PTPRK RTL8A AFDN ZNF776 PLAA ENOX2 MCM9 LOC100130548 LOC728613 CDKAL1 LRP6 ALDH9A1 SMAD4 TXNDC16 TMPO WNK1 ZBTB8A
GOLGA2P5 NAB1 FANCA HECTD4 SERAC1 ZBTB39 PMF1-BGLAP ZNF117 LOC100507557 ARNT SFPQ TRIT1 C2CD5 FDPS ZNF493 CD160 CLCN5 ZNF223 MDM4 APH1A STAG2 GNRHR2 RUSC1 ZIC2 ZNF821
HP1BP3 KLF4 DLG5-AS1 TSPYL1 SNORD57 ZNF529 ZNF133 TSC22D1-AS1 HMGN5 NIT1 HERC2P9 ZNF443 ZXDA SATB2 ZSCAN16 ZNF160 WDFY3 CDK19 SPTB RANBP6 GTF2H5 CBFA2T2 SYT11 MRPS14 ZNF525
TUBB2B SLC27A3 HES6 E2F2 MTURN GRIPAP1 ZNF189 SCNM1 LEMD3 PROSER1 UBQLN4 KMT5C CBX2 ZDHHC21 DDX5 PKLR SF3B4 DDX17 KCTD13 HOOK3 UHMK1 LOC100506730 ZBTB14 ADCY10 DTX3
LTAP1 SETD1B GPC2 YOD1 RSPH4A DDHD1 PTPDC1 MSI1 VPS13A-AS1 ZNF775 CKAP2 NFYB MARCKSL1 ZNF140 DNAH10 MLH3 NCBP1 ZNF260 FOXO6 MIR4321 ZNF514 CCDC14 UST ZKSCAN8 RBM25
EXD2 TNFAIP8L2-SCNM1 INO80D MCL1 LACC1 POMK GSE1 RFC3 ZFP30 ZBTB6 GRIP1 IFT81 NFIB STK26 HCFC1 TRIM36 CPAP ARID1A ISG20L2 PAX6 MDC1 USP30 VANGL2 LOC100506276 ZBTB18
SLC25A29 MED14 NAT14 PEX11B PDE8B OAZ3 ADAM1A ZXDB PAIP2B DENND4C GMEB1 LOC100507577 SLC25A51 ANKH HNRNPH1 HERC2P10 ZNF48 HECA AKAP11 HACE1 SVBP MFSD2A PGRMC1 TAF9B ZNF248
TMEFF1 CREBZF NHS SNORA20 TULP3 THOC2 LOC642846 PRR14L COPA PIANP C1RL-AS1 PHIP PAXBP1 SCN8A PARP8 BICRA KBTBD7 VEZF1 FLJ38717 IPO5P1 RNF115 NDEL1 MLLT11 MSANTD3-TMEFF1 ZNF8
UNK DPM3 IPO13 SRSF2 C1QL3 MIR4793 UCK2 ZNF235 STYK1 EPHA4 PPFIA4 LOC171391 STARD4-AS1 PITPNM2 RTL6 CHML ZNF234 SRSF4 ZNF767P TMOD4 ERC1 MAGOHB CEP162 ID2-AS1 ZSCAN30
HBS1L CSRNP2 ZNF567 PIGM LOC150776 IFT70B KIF24 ARL9 GOLGA8A PBRM1 STK35 FZD3 ATL1 PCLO PCNX2 KLHDC2 HCG11 RTTN ZNF230 HUWE1 KLHL42 NBPF11 MCF2L2 COG4 MED12
KANSL2 ZMYND19 SIAH1 LOC202181 SBF1 LOC389765 PPOX ING4 ANKRD10-IT1 ETV3 MARCHF7 DCAF10 ASPRV1 EFCAB7 ZNF253 BICDL1 FAXC IFT70A MIR3064 MTMR7 NECAP1 WDR19 CEP78 KANSL1 TUBB3
ZNF384 LOC100129917 TLCD3B BEX3 LOC100147773 F11R CCDC171 MBD6 PASK TCEAL9 NSD3 NPDC1 KLC1 SMARCA2 PCDHB14 IQCC TBP LOC100129518 USP18 CLEC4A ATP6V0A2 CHRNB2 ZNF785 STK36 DXO
FAM131B SMC5 TSHZ1 GOLGA7 FRAS1 PPM1E PPP2R3B SLC60A2 TOP1P1 NEB ARHGEF9 B3GLCT ZC3H6 ZNF286A GOLPH3L HNRNPDL ZNF607 PHF8 MPC2 PNN TBPL1 STMN1 IVNS1ABP SLC19A2 ZNF445
RUSC1-AS1 ZNF605 RNF40 VASH1 STRN4 DRP2 TAOK2 ZSWIM5 BPTF CEP85L SMU1 BRSK1 FUS JAM3 CPLANE1 EPM2AIP1 MKS1 CEP131 THBS4 LOC646471 CNOT1 ZNF318 BRAP DOC2A TCHP
MYO6 EXOC5 HAX1 BSN ID2 MAPK8IP3 CCP110 LOC100132287 DEK PHF6 APBA1 MIR4292 DCHS1 OSBPL8 PITHD1 DPH7 MIER3 CACNB2 RABL6 MTCP1 PEX19 POLR1HASP C9orf163 GABBR1 PCDHB10
SMIM19 KDM4A CENPL LOC643072 CHRM4 PDXDC2P USP49 RIMKLA BRSK2 ZCCHC14 ABCD4 RIC8B SEC61A2 OTULINL LINC03040 USP11 SLC26A5 LOC100506985 ZNF124 GOLGA8B PHKA1 PLEKHA5 UBR7 IQCN ASPM
LOC143666 CACYBP NAE1 ZFP62 CAAP1 RBM12B MECP2 APLN SRRM5 MIR5047 ALDH8A1 ACVR2B-AS1 YLPM1 MIR7-1 XRCC3 ANKRD10 CENPF MATCAP1 CACNA1I MAGED1 CDCA7 ZKSCAN4 EIF4G3 MAST2 RBBP4
ZNF674-AS1 ZDHHC13 SNRPF IL17D PLEKHG4B AKT3 BCAS3 NEMP1 PPM1D MYO5B NUDT21 LOC100288152 ZNF33A SOX4 TERF2IP POLR3F SCG5 IST1 ARF2P ZNF337 DMPK HEBP2 RSRP1 ZNF268 RBM5-AS1
VDAC3 ZNF664 TTLL5 SLC2A13 AGO1 MAP3K10 LGALSL SMC1A MSI2 USP1 ZFHX3 BRD2 ZMYM3 HNRNPK TMEM151B MESP1 FANCG OFD1 CACNB3 ZNF121 KDM5C EXO1 FAM24B-CUZD1 MBTD1 DUSP16
MNAT1 MYPOP HSF4 TENT4A KAT14 TAF1C ANKRD26 SMS TAB2 KLHDC9 MSX1 STXBP5L FCSK PLXNB1 PLA2G6 RAVER2 HMGCR KCNAB3 AKAP5 PKD1P1 TRIM13 FIG4 SKP2 DNAH14 SLC67A2
PRPF39 KDM5B RUNX1 MGAT5 FAM193B RLF LOC100510710 ZNF585A DDX24 CREB1 VCPKMT NUSAP1 CHKB KMT2D ZNF527 FOXJ3 CFAP119 EPM2A ALMS1 GSPT2 BRD10 STX1B ZDHHC14 RIGI TARS2
POMT1 BLZF1 IPO8 FOXK2 UCK1 SBK1 STXBP4 METTL18 ASF1A STK38L TOP2A S100PBP GTF3C4 CCNT1 MEX3B ZNF91 ZNF808 ZNF280C ELOA-AS1 SFSWAP SPPL2B ARHGEF2 RAD51AP1 HNRNPA1 ZNF610
ZNF571 CDC42SE1 CD2BP2 ANKRD36C RAPGEF4 GNB3 PEBP1 GBA2 SRRM1 SNORD36B HMGN2 ARHGAP24 APOLD1 FAM171A2 PPP1R10 SCML1 RSBN1 HAUS1 CLSTN3 TAMALIN FBRSL1 TMCO1 DYNC1LI2 WHR1 TRAF5
RALGDS SSR2 CARMIL2 PLCB1 NASP MAP1LC3A LINC01347 DNAL1 GUCA1B FBXL14 MAPKAPK5 ZNF708 CDKN2C NARF KDM4A-AS1 ELOA RBBP7 PLPP6 KIAA1328 RTKN2 ZNF45 ZNF713 ZNF641 SNORD36C ZNF672
KDM2B ZNF638 ZNF638-IT1 TET1 ZNF875 ADGRV1 SPAG8 CHN2 WDHD1 OCRL APTX COP1 TMEM8B ITGB3BP ATG2B HMGN4 DCAF7 CHD7 TPP2 PKDREJ ACYP1 POLB SP3 TMEM170B TEAD2 SNORD62B
CHD6 ZNF428 DMTF1 PTPRG LINC01431 ZDHHC17 CHD3 ERO1B SCAMP3 PLEKHG4 TBC1D20 KDM1A ZSCAN26 ZNF420 HNRNPH3 TSPYL2 CAPRIN2 TAF1 PHOSPHO2-KLHL23 PLXNA3 SENP1 ZNF780B FHIP1B ZNF141 PTBP2
AFG3L1P THSD1P1 ZNG1F ARID4B KIF28P CRAMP1 CNOT3 C12orf57 TMOD2 CEP170 OTUD7B ZC3H18 PRDM10 ARL8A PCED1A GSK3A LINC00342 SNAPC4 MTA1 HMGCS1 KBTBD6 NCR3LG1 ZNF77 LOC729162 ELP1
YIPF6 GNPDA2 RCBTB1 JTB ANKHD1 MGC15705 ZNF516 ZNF449 ACVR2B KLHL23 ZNF701 H2BC20P ZNF362 CLIP3 ZNF211 LAMA2 DCAF12 TMEM80 UPRT RAB14 UNC119B ANKZF1 HELZ CACNA1A NNAT
GPR19 TSPAN6 SNORD35A HYCC2 ARHGEF10 ATP11C FMR1 USP37 B4GALNT4 SLC18B1 SMC3 PCGF3 EML5 LINC02210 RRM1 VBP1 SPIDR LINC00526 TMEM242 PRKX TNRC6C FUBP1 PDIK1L NISCH SH3BGRL
LOC730183 CELF3 TUBA1A ZNF84 HCP5 COQ10A ERMARD CSAD RCAN3 GAPDH CREB3L4 ZNF93 PTPRA RETREG1 BBS10 SRSF1 RELCH PAN2 BARD1 CEP85 SCML2 DLG3 KIAA1549 PATZ1 BGLAP
MTERF2 PSMB4 LOC286367 LOC100130357 PHF11 MTOR HERC5 ANKRD36B PJA1 NR1I3 TRIM33 CFAP210 CTPS2 ZNF197 GRIK5 TESK1 FAM76A KLHL13 ZNF37BP ZNF507 CRNKL1 TOMM40L GUSBP2 PXMP2 PHF3
KIDINS220 GBA1LP H1-10 CEP192 PPP4R3A KHDC1 YTHDC1 SLC68A1 RABGAP1L TSTD1 BTN2A2 SLC16A8 IRAK1BP1 SEC16A KRTCAP2 FBRS TZMP1 ZNF138 ATMIN BRWD1 TGFB3 SETD5 ELF2 FAM234B TRIM45
ERCC5 SP1 PTCH2 VARS2 SNORD36A BIVM-ERCC5 ATXN7L3B RBP5 WASF1 SMIM8 GPRASP3 SATB1 PLEKHM3 SNORD81 ANKHD1-EIF4EBP3 RFXAP DAAM1 MED13 RBM5 PHOX2A ZBED11 NDUFB6 PPP1R12A MORN3 CCDC77
SEMA4D PABIR1 KDM4C SYCE1L NR2C1 ZNF462 ZSCAN12 PAXBP1-AS1 TP53I11 ERCC6L2 SLC25A14 PIF1 ZNF23 AASS SRSF10 PSMA3-AS1 CHD2 ATXN1L PSMD4 MIR1279 EDRF1 PDZD2 HNRNPU SNRNP70 BEGAIN
ZBTB26 MBD1 LDHB SYP GNAO1 HNRNPA3 LOC100507520 MTMR11 LRP4 RSKR SPARCL1 WEE1 BDH2 RWDD1 RALGAPA2 NXF1 IRF2BP1 ERV3-1 GPRASP1 CARMIL3 CSTF2 PRDM2 LY6G5B TMPO-AS1 EYA3
MEAF6 ZNF182 N4BP2L2 LOC100294145 ZBTB1 SLIT1 CPT1C KCNRG NAXD UBA2 CROCCP2 KDM4B NDUFB11 LOC100133039 NARF-IT1 LUC7L TIA1 SEMA3F-AS1 RECQL FHIT MAST1 AHSA2P ZNF222 ZNF689 CENPW
AGO3 E2F7 ZNF852 LTK FBXO10 CUTALP SKOR1 PIAS2 AKR1A1 SPEN HEXD TMEM121B RCC2 UBE2A ARK2N DLG2 ZDBF2 PFDN2 TTN NKPD1 MARCHF6 NEDD1 PERP BAHCC1 TCEAL8
SEPTIN3 SNX9 CRY1 DCAF4 AMN1 ZNF28 DNM1P35 FMO4 NDOR1 MIS12 SFI1 ABHD13 CORIN ZAN SNRPB SNORD14E BOC PTENP1 TIGD3 LOC90834 ZNF181 ZNF841 HSPH1 ITFG2 RBBP6
HERC2 DDX23 MADD CCDC39 PICK1 ZNF407 RAD52 PDCD2 SPICE1 NIPSNAP3A LAMP3 SPATA6L ARID4A IP6K2 NUP155 BTN2A3P LOC441124 CIC ARL5B ATN1 TRMT6 DDHD2 ACCS LOC100506314 ZNF649
TET2 LINC00926 ANO9 MICAL1 ZNF747 ZNF107 ZNF816 BBS7 ARFGEF3 HMGB3 CLASRP USP20 MEGF9 RFX7 SLC9A3 KDM3A XRCC5 DHX9 NKTR RBL2 SUDS3 ZBTB12 PARD3B LCK TMEM237
SF3A2 NAPB JMY LOC256880 NKAP DDX3X NME7 GTF2H4 HTATSF1 KIF5A FBXO25 CFAP20 GUSBP11 ANKLE2 MYB BLTP1 HSBP1 NHSL1 AK3 ZNF276 PHLPP1 FAM171B LCORL IFI6 ZC3H10
MTMR4 PHOSPHO2 CENPT RNF8 ETNK1 CCNE2 DNAJC27 MIR3153 RAP2A HINT3 ZNF562 SNAPIN APPBP2 WASF2 LOC389906 VPS52 ZNF709 RAB5B LENG8 LOC729737 TP53BP2 UBXN2B CTXN1 IKBKB SRSF5
PAIP1 GNG4 FAM219A KMT2C CRHR1 POLR2A GCH1 ZNF814 SLC13A3 BRIP1 LINC01560 EDC4 KDM1B SLC25A25 FNDC5 ZNF844 FAM13A-AS1 ARRDC1-AS1 PARD6A NFATC3 ELAPOR1 ARMCX3 UNC79 ZNF532 MTRF1L
MYLK4 CTPS1 YPEL1 GNAQ PRR4 NAALAD2 CTCF FANCC BTG3 RIMOC1 ZNF629 MTFR1L ZNF169 KMT2A TEX22 RAD54L ZNF496 TCP10L FOXD2-AS1 KLHL12 CMC4 MED21 GPHRA AP5M1 CCDC175
TTC9 DCP1A NAXE KLHL15 EFNA5 TRMT10B INSRR SHROOM3 PUM3 ANKRD36 MACROH2A2 LOC286437 ZNF700 RALGPS1 RBBP8 RTL8B CHMP1B NRF1 BCL9 COG3 ZNF155 IRGQ DYNC1H1 ZBED5 PIGA
PCM1 PABIR2 SNRNP48 MKI67 PSME3IP1 STK24 MINDY1 NRIP2 KIF22 ZNF284 PGS1 PBXIP1 KAT8 MAP7D2 C1QTNF3 LRRC75A LINC01521 ZNF845 MX1 CDC37L1 HK2 SNORA60 FIZ1 RFK H3-3A
IPO9 SMCO4 RSF1 ZNF573 DUSP12 ODF2 DNAJC25 SART3 MAP3K4 VAMP4 CARHSP1 ZNF37A PDCD4-AS1 LRBA KDM6B EIF4EBP2 CCDC92 UTP14C ZNF691 DLL3 HERC2P2 DNM3 ZNF519 GMDS-DT PTPRG-AS1
C18ORF21 SNURF CNIH2 TSSK3 ZNF426 ZNF233 ZFHX2 SNRPN COLQ BRME1 PTGR3 CABLES1 NUCKS1 LRRC37A4P TFCP2 KIF3A MICAL2 IL23A PROCA1 SYNE3 ZNF550 SUB1 CCNJ LRRC37B ABHD17B
SMARCA1 MIR3934 SPIN4 CERS2 INE1 MED13L AK7 IFT57 SRSF3 VAMP2 ZFC3H1 ATP8B2 AARS2 PCNA C21orf58 STARD4 TENT4B MTSS1 DNMT3A POLI DYRK1A RCL1 FAM227A MIR3917 ZNF273
FBXO42 SCAF4 TPM3 GPS2 NEURL1 BSDC1 DLGAP3 TIAM1 LARGE1 TTC14 APEX2 CCDC122 ZNF275 RNFT2 LMBR1L EFNA4 GOLT1B FNBP4 MSH6 ZXDC TET3 ALG10B ZNF559 MATR3 CCSAP
ANKRD19P PRPF38A MACROD2 SMAP1 RBM33 TTC3P1 TCF19 WWOX FKBP4 CXXC1 SYNGAP1 GAB2 PHAF1 BCOR MACROH2A1 ECHDC1
